Organism: Mus musculus
Source: Enrichr library MGI Mammalian Phenotype 2017
Set type: genes associated with a phenotype

Genes (9):
- Psap (prosaposin)
- Kcnq4 (potassium voltage-gated channel, subfamily Q, member 4)
- Slc26a5 (solute carrier family 26, member 5)
- Adgrv1 (adhesion G protein-coupled receptor V1)
- Tecta (tectorin alpha)
- Whrn (whirlin)
- Hpn (hepsin)
- Cdh23 (cadherin related 23 (otocadherin))
- Thrb (thyroid hormone receptor beta)

Gene list: MP:0004434 abnormal cochlear outer hair cell physiology
